microRNA set: HDGFL2
Species: Homo sapiens
Database: miEAA, miRTarBase mature

microRNAs (17):
- hsa-miR-548ac
- hsa-miR-1910-3p
- hsa-miR-3148
- hsa-miR-548h-3p
- hsa-miR-6893-5p
- hsa-miR-6808-5p
- hsa-miR-548d-3p
- hsa-miR-4423-3p
- hsa-miR-6511a-5p
- hsa-miR-34b-5p
- hsa-miR-449c-5p
- hsa-miR-940
- hsa-miR-548z
- hsa-miR-548as-3p
- hsa-miR-2682-5p
- hsa-miR-548bb-3p
- hsa-miR-873-5p
